Organism: Homo sapiens
Source: Enrichr library PFOCR Pathways 2023
Set type: genes read from a pathway figure of a published paper
Resource: https://pfocr.wikipathways.org/

Genes (9):
- TIRAP (TIR domain containing adaptor protein)
- MAK (male germ cell associated kinase)
- TLR4 (toll like receptor 4)
- CD14 (CD14 molecule)
- TRAF3 (TNF receptor associated factor 3)
- LBP (lipopolysaccharide binding protein)
- IRF3 (interferon regulatory factor 3)
- TRAF6 (TNF receptor associated factor 6)
- MYD88 (MYD88 innate immune signal transduction adaptor)

Set: PMC7090203 F2
Study: PMC7090203
